Organism: Homo sapiens
Source: Harmonizome dataset DisGeNET Gene-Disease Associations
Set type: disease
Association: gene-disease associations curated from genetic association studies
Measurement: genetic association by data aggregation from genome-wide association and other genetic association studies

Genes (28):
UVRAG, PTCH1, TNFSF11, RPE65, BCL2, MTDH, PTGS2, IL10, CKAP4, HIF1A, CD274, TP73, PDPN, ERBB2, TP63, TP53, TNFRSF11A, LGALS3, CD1A, ARHGAP24, TNFRSF11B, SDC1, EGFR, CASP3, MT-CO2,
PI3, IL1A, LAMA2

Gene set: Dentigerous Cyst
Link: https://www.disgenet.org/browser/0/1/0/C0011428
